Organism: Homo sapiens
Source: Harmonizome dataset HMDB Metabolites of Enzymes
Set type: metabolite
Association: protein-metabolite associations by manual literature curation
Measurement: association by literature curation

Genes (34):
LIPE, DGAT1, MOGAT2, P4HB, PNLIPRP2, APOA5, DGAT2, LPL, APOA1, MTTP, PLB1, SLC27A1, LIPG, CD36, PNPLA4, CEL, CETP, PNLIP, APOC3, MOGAT3, PNLIPRP1, CES1, CPT2, MOGAT1, LIPF,
PNPLA3, APOE, CPT1B, CPT1A, LIPC, LIPA, MGLL, APOB, APOA4

Gene set: TG(22:2(13Z,16Z)/24:1(15Z)/18:3(9Z,12Z,15Z))
Link: http://www.hmdb.ca/metabolites/HMDB54484
